C11orf54
Homo sapiens, miEAA, miRTarBase mature

microRNAs (121):
hsa-miR-3689c, hsa-miR-208b-3p, hsa-miR-2114-3p, hsa-miR-372-3p, hsa-miR-221-5p, hsa-miR-4731-5p, hsa-miR-499a-5p, hsa-miR-7106-5p, hsa-miR-4723-3p, hsa-miR-6499-3p, hsa-miR-520e-3p, hsa-miR-5589-5p, hsa-miR-302c-3p, hsa-miR-6821-5p, hsa-miR-149-3p, hsa-miR-194-5p, hsa-miR-4433a-3p, hsa-miR-4757-5p, hsa-miR-6780a-5p, hsa-miR-3613-3p, hsa-miR-1273h-5p, hsa-miR-3664-3p, hsa-miR-8073, hsa-miR-7848-3p, hsa-miR-6892-3p,
hsa-miR-3176, hsa-miR-25-5p, hsa-miR-377-5p, hsa-miR-335-5p, hsa-miR-520h, hsa-miR-373-5p, hsa-miR-371a-5p, hsa-miR-6744-3p, hsa-miR-6825-5p, hsa-miR-4768-3p, hsa-miR-622, hsa-miR-20a-5p, hsa-miR-6807-5p, hsa-miR-6823-3p, hsa-miR-6883-5p, hsa-miR-373-3p, hsa-miR-520a-3p, hsa-miR-3192-5p, hsa-miR-6769b-3p, hsa-miR-3612, hsa-miR-3922-3p, hsa-miR-1827, hsa-miR-2467-3p, hsa-miR-106a-5p, hsa-miR-6506-5p,
hsa-miR-6086, hsa-miR-619-5p, hsa-miR-616-5p, hsa-miR-4282, hsa-miR-661, hsa-miR-3689a-3p, hsa-miR-4728-5p, hsa-miR-520c-3p, hsa-miR-4257, hsa-miR-3658, hsa-miR-520b-3p, hsa-miR-106b-5p, hsa-miR-371b-5p, hsa-miR-6894-5p, hsa-miR-5739, hsa-miR-6755-3p, hsa-miR-6734-3p, hsa-miR-339-5p, hsa-miR-6848-3p, hsa-miR-7856-5p, hsa-miR-660-3p, hsa-miR-302d-3p, hsa-miR-512-5p, hsa-miR-526b-3p, hsa-miR-4252,
hsa-miR-4695-5p, hsa-miR-519d-3p, hsa-miR-6799-5p, hsa-miR-5193, hsa-miR-5087, hsa-miR-455-3p, hsa-miR-302e, hsa-miR-218-5p, hsa-miR-5089-5p, hsa-miR-372-5p, hsa-miR-510-5p, hsa-miR-650, hsa-miR-520d-3p, hsa-miR-17-5p, hsa-miR-6785-5p, hsa-miR-6843-3p, hsa-miR-8055, hsa-miR-1976, hsa-miR-375-3p, hsa-miR-7110-3p, hsa-miR-3689b-3p, hsa-miR-6779-5p, hsa-miR-6727-3p, hsa-miR-4673, hsa-miR-512-3p,
hsa-miR-670-5p, hsa-miR-4722-3p, hsa-miR-302b-3p, hsa-miR-4312, hsa-miR-20b-5p, hsa-miR-520g-3p, hsa-miR-3667-3p, hsa-miR-93-5p, hsa-miR-1910-3p, hsa-miR-6513-3p, hsa-miR-6511a-5p, hsa-miR-208a-3p, hsa-miR-30b-3p, hsa-miR-6878-3p, hsa-miR-302a-3p, hsa-miR-8079, hsa-miR-6747-3p, hsa-miR-1245a, hsa-miR-4645-5p, hsa-miR-6516-5p, hsa-miR-3183
